stk33
Danio rerio, FishEnrichr library GO Biological Process 2018

Set type: genes annotated to a Gene Ontology biological process

Genes (53):
pim2, c1ql4l, LOC795735, kdrl, fgfr2, abl2, caspa, mdm2, caspb, casp3a, si:dkey-23c22, usp36, fgfr3, tgfb3, maea, usp42, fgf3, badb, si:dkey-58i8, capn3a, ros1, erbb2, melk, ret, pimr51,
capn3b, pimr50, mcl1a, admp, ror2, ror1, lft2, egfra, sppl3, pim3, pimr46, abl1, chm, lft1, si:dkey-80c24, LOC100329520, si:dkey-58b18, dffa, pimr53, api5, ptgis, tgfb2, inha, wrn, mcl1b,
bik, clu, fgfr4
